MEF2B (myocyte enhancer factor 2B)
Homo sapiens, ChEA3 tissue library, urinary

Content: genes co-expressed with the factor in samples of this tissue

Co-expressed genes (300):
BGLAP AGER AL513523.1 AL513523.2 C20orf96 GNB3 CLASRP SCX FO538757.1 UBALD1 FGF17 SSBP4 B4GALNT4 NLGN2 HOXC5 HOXC6 ATAT1 MAGED4B ARHGAP33 INAFM1 HOXC4 IZUMO4 H2BW2 PABPN1 PTMS
FAM156B AKAP8L WASHC1 DCAF15 PTOV1 PCED1A ZSCAN1 SCNN1D PLA2G4B DMPK BRSK1 PRRT2 MXD3 ST6GALNAC4P1 ADM5 PLPPR3 CTD-2369P2.12 MIB2 PCBP4 DXO ATG4B MAP2K7 SIX5 ANO8 LPAR2
MAMSTR HOXD9 RFX1 ATXN7L2 CDK11B RCE1 RP13-608F4.5 NSUN5P2 PIANP ADGRL1 WASH7P CEP131 MIIP PRR36 CDH24 NPIPA7 MMP23B NPIPP1 UNCX CENPT HOXA4 HOXB5 KMT5C CNTROB USP42
PNKP EGFL8 LCAT ATN1 YJU2B UCKL1 SRF CTXN1 SRRT HOXA5 CRTC1 RP4-669L17.8 HOXC9 GPR173 SHISA8 MDK RP11-231C14.4 DLG4 YJEFN3 REC8 TMEM259 CHTF18 SMARCD3 IP6K2 NTN5
ERF FIZ1 HOXC8 CEP164 WASH3P HEXD BICRA LRCH4 COL9A2 UNK TJAP1 GABBR1 CBX8 PPP2R3B MEIS3 GDI1 MATCAP1 AC093838.4 FBN3 HOXD10 SPPL2B SPSB3 MVB12A ADAMTS13 CACNB1
IRF3 CTD-2521M24.13 GTF2IRD1 SAP25 SMARCA4 EBF4 SF3A2 RHPN1 C1QTNF4 PAX2 HMG20B CNIH2 CDK10 CNTFR SNRNP70 NPAS4 PI4KAP2 PIAS4 GDNF UBE2I SAMD11 TBKBP1 ZNF580 C1orf159 COL13A1
ULK1 PRSS50 CITED1 JUND LAG3 MRPS21P7 MEX3A DPYSL4 SLC26A10P RHOT2 SYNGAP1 ECEL1 SPACA6 H1-10 RP11-129O7.2 CPSF1 KCNN1 BRAT1 TMEM39B SSBP3 TNFRSF25 PLEKHG2 QTRT1 MED25 SHD
CDK11A MTA1 CCDC154 WASH2P FITM1 RANBP3 CTC-281F24.5 CH17-5A7.1 GBA1LP SOX12 RFNG ZNF692 FGD1 ACD INTS15 DEDD2 RP11-1212A22.4 SOBP SIX2 NAB2 CCDC74B DTX3 SEMA6C WHRN EVL
GLI4 DNM1 LRRC4B SOCS5P2 C2CD4C ZNF579 SART1 DHPS PI4KAP1 UBXN11 NPIPB11 SHC2 ATXN2L TRMT1 DISP3 OR51A3P SUGP1 PIDD1 THOC6 GIGYF1 RPS20P33 MSI1 ADAMTS10 MUTYH NOVA1
CRTC2 ARHGAP39 SPINDOC GGA1 PCGF2 AC009336.19 ANKRD13B TRPM5 RRP7BP RP11-631M6.2 HOXC10 AC138969.4 ELAVL4 ZNF821 SLC22A17 STX10 SPACDR MLLT1 HOXD11 ZNF517 ST8SIA2 MPP3 RP11-213G2.5 RP11-407N8.4 ING1
CYTH2 FOXP4 NRM SAMD1 CSNK1G2 RP11-793H13.10 ACAP3 PCDHGC3 ROR2 FAM193B RBM10 HOXD4 EYA1 MUS81 EHMT2 CACNB3 TRIM45 GNG8 ANKRD11 PPP1R12C RP11-274B21.3 ZBTB17 XAB2 HOXA3 CCT8L1P
TSC2 MFAP2 SCARF2 LUC7L3 SF1 RARA PLEKHA4 HSD11B1L AC005776.1 RING1 OR51A7 DMWD NUP58P1 PRR22 PGAP2 RELB HOXA2 CEACAM19 COL11A2 FOSL1P1 CDK3 MEOX1 NNAT CLDN15 AP4M1
